Organism: Homo sapiens
Source: ChEA3 tissue library, heart
Content: genes co-expressed with the factor in samples of this tissue

Co-expressed genes (300):
CEP95, SETD2, ZNF207, U2SURP, RBM26, TUT4, CCNT2, NIPBL, ABI2, ICE2, DDX17, LATS1, CNTRL, ZFP62, CCDC14, TTC17, FUBP1, GEN1, ZNF660, NR2C2, PDS5B, SUPT20H, ZNF587, RTTN, WDR19,
DICER1, VEZT, PAXIP1, PIK3C3, SF3B1, UBN2, ICE1, ATF7IP, MLLT10, OGT, EMSY, PRR14L, TPP2, QSER1, WDR35, CPSF6, ANGEL2, ARID2, LUC7L, ZNF445, S100PBP, CEP43, XRCC2, KMT5B, TIA1,
SECISBP2, SLX4IP, TCF12, THOC1, NCBP1, SPICE1, TJP1, NKTR, HACE1, OTUD3, LRP6, ZNF318, CENPC, ZNF606, ZNF623, KANSL1, ANKRD17, DDHD1, MYSM1, CKAP5, TPR, NSD3, RUFY3, RBM33, JMJD1C,
MBD5, TARBP1, BTBD7, CHD2, TNKS, ZNF507, CHD6, PPWD1, BAZ1B, REST, ZNF776, RAPGEF6, ZNF134, TP53BP1, NFYA, NCBP3, RUFY2, WDR27, ZNF480, ZNF700, MPHOSPH9, ZNF326, SMARCAD1, MAGI3, ZNF426,
ZSCAN30, MSANTD2, CSPP1, TOPBP1, NAA16, MAPK8, ADAM22, MDM4, EBLN2, SPIN1, PBX1, SEC24B, CFAP221, NUP153, ZNF621, PRP4K, MLH3, TNRC6A, ZNF594, HNRNPH1, MTRFR, IPO9, ARHGAP32, RFX3, SFPQ,
BPTF, ZNF532, VPS54, SMAD2, MTPAP, CHD8, ZBTB34, RIMKLB, WAPL, PAN3, CEP290, KIAA0753, SH3YL1, ATAD2B, ZSCAN9, RANBP2, ZNF33A, TCEANC2, PSMD10P1, MCM8, SENP5, EPC2, GON4L, SP1, SLC60A2,
ZNF37BP, HIVEP1, SIN3A, PHACTR4, TRMT10B, MED23, CTNND1, ZNF431, ZNF451, RBL1, NUP160, ZNF562, MBTD1, ZNF107, SYNRG, EFHC1, ZNF43, ZNF852, BRAF, ZMYM4, BDP1, TTC3, ZNF551, RBM41, TAF2,
ZDHHC15, ZKSCAN8, PGBD2, CPAP, PALS1, GPALPP1, SUV39H2, MED1, POU2F1, TTI1, RBM12, HNRNPR, PPP4R3A, MED17, PRRC2C, RFX7, RAPGEF2, IREB2, WDR75, ZNF226, ZNF138, UTP20, NUP155, ZNF510, NPHP3,
ZNF84, PCM1, RAD51B, ERCC6L2, ZSCAN12, INTS2, ZNF644, ZKSCAN3, MAP3K4, OTUD4, DZIP3, ARFGEF1, DDX18, UTRN, THAP12, ZNF85, CEP162, GPATCH8, TMED8, ZNF737, BMPR1A, MSL2, LIN54, DENND11, RNF38,
XPO7, WDR48, ALG13, SCAF11, HECTD2, NOL8, PWWP2A, MIS18BP1, TAMM41, TCERG1, PTBP2, ZNF708, AASDH, INTU, LIFR, PKP4, COBLL1, UBXN7, TIGD1, RPL32P3, DDX6, TBC1D32, APAF1, BCAS3, TRIM33,
SMC6, HELB, WDFY3, ANAPC1, CNOT6, AHCTF1, SUDS3, ZFP14, STAG1, ELF2, CSMD3, UBR5, FOXJ3, ATF2, CCDC30, OFD1, KBTBD2, POGK, POLA1, ZNF254, MARCHF6, AGO3, SMC3, CDKAL1, ZFC3H1,
MKLN1, CYB5R5, MSH5, ZDBF2, NHLRC3, ZNF780A, PRPF39, ANKRD10, XRCC5, BOD1L1, EIF4G2, LARS1, DDX55, SCYL3, BCLAF1, CDK13, ZNF35, KCTD3, ERC1, ZSCAN29, ZNF195, USP45, GPBP1, SPATA6L, ZNF678

Transcription factor: DMTF1 (cyclin D binding myb like transcription factor 1)
